Organism: Gallus gallus
Source: Gene Ontology annotations
Aspect: biological process
Evidence codes: IEA electronic annotation

Genes annotated directly (1):
- LONP1 (lon peptidase 1, mitochondrial): involved in, IEA

Further genes annotated to more specific terms (6):
- ENTPD5 (ectonucleoside triphosphate diphosphohydrolase 5)
- TELO2 (telomere maintenance 2)
- A0A8V0ZRL8
- DNAJC2 (DnaJ heat shock protein family (Hsp40) member C2)
- PBDC1 (polysaccharide biosynthesis domain containing 1)
- SELENOF (selenoprotein F)

GO term: 'de novo' protein folding
The process of assisting in the folding of a nascent peptide chain into its correct tertiary structure.
Identifier: GO:0006458
Synonyms: nascent chain protein folding
Parent terms: is a protein folding
Child terms with annotated genes: 'de novo' cotranslational protein folding (4); 'de novo' post-translational protein folding (2)
